Organism: Xenopus tropicalis
Source: Gene Ontology annotations
Aspect: molecular function
Evidence codes: IEA electronic annotation

Genes annotated directly (1):
- madcam1 (mucosal vascular addressin cell adhesion molecule 1): enables, IEA

GO term: integrin binding involved in cell-matrix adhesion
Any integrin binding that occurs as part of the process of cell-matrix adhesion.
Identifier: GO:0098640
Parent terms: is a integrin binding; is a cell-matrix adhesion mediator activity
